Organism: Homo sapiens
Source: miEAA, miRWalk GO mature

microRNAs (60):
- hsa-let-7b-5p
- hsa-miR-1-3p
- hsa-miR-103a-3p
- hsa-mir-106a
- hsa-mir-106b
- hsa-miR-106b-5p
- hsa-miR-107
- hsa-miR-122-5p
- hsa-miR-124-3p
- hsa-miR-125b-5p
- hsa-miR-126-3p
- hsa-miR-128-3p
- hsa-miR-141-3p
- hsa-miR-144-3p
- hsa-miR-148b-3p
- hsa-miR-153-3p
- hsa-miR-155-5p
- hsa-miR-16-5p
- hsa-miR-17-5p
- hsa-miR-181b-5p
- hsa-miR-18a-5p
- hsa-miR-193b-3p
- hsa-miR-195-5p
- hsa-miR-199a-3p
- hsa-miR-199a-5p
- hsa-miR-19a-3p
- hsa-miR-19b-3p
- hsa-miR-200c-3p
- hsa-miR-20a-5p
- hsa-miR-21-5p
- hsa-miR-212-3p
- hsa-miR-214-3p
- hsa-miR-216a-5p
- hsa-miR-217-5p
- hsa-miR-22-3p
- hsa-miR-221-3p
- hsa-miR-222-3p
- hsa-miR-23a-3p
- hsa-miR-23b-3p
- hsa-miR-26a-5p
- hsa-miR-26b-5p
- hsa-miR-29a-3p
- hsa-miR-29b-3p
- hsa-miR-30a-5p
- hsa-miR-30e-3p
- hsa-miR-331-3p
- hsa-miR-335-5p
- hsa-miR-425-3p
- hsa-miR-455-3p
- hsa-miR-494-3p
- hsa-miR-504-5p
- hsa-miR-519a-3p
- hsa-miR-519c-3p
- hsa-miR-519d-3p
- hsa-miR-7-5p
- hsa-miR-802
- hsa-miR-9-5p
- hsa-miR-92a-3p
- hsa-miR-93-5p
- hsa-miR-98-5p

microRNA set: GO0060291 long term synaptic potentiation
